Set: Golgi-associated vesicle
Species: Homo sapiens
Database: Harmonizome dataset GO Cellular Component Annotations 2023
Description: Any vesicle associated with the Golgi complex and involved in mediating transport within the Golgi or between the Golgi and other parts of the cell. (Gene Ontology, GO_0005798)
Link: http://amigo.geneontology.org/amigo/term/GO:0005798
Set type: cellular component
Association: gene-cellular component associations from curated gene annotations
Measurement: association by literature curation

Genes (48):
ADAM10 AP1G2 APP ATP7A BACE1 CFTR CHIC2 CNGA2 CNGA4 CNGB1 COPB1 CSPG5 FURIN GJA1 GOPC GPHRA IGF2R ITM2B LRRK2 MAP6 MAP6D1 OCRL PI4KA PKD1 RAB12
RAB13 RAB14 RAB27B RAB8A RAB8B RHO RHOQ SCFD1 SPG21 SPPL2A SPPL2B SPPL2C SPPL3 STEAP2 STK26 TGOLN2 TMED10 TMED2 TMED9 TYR VMA22 ZDHHC13 ZDHHC17
